Organism: Macaca mulatta
Source: Gene Ontology annotations
Aspect: biological process
Evidence codes: IEA electronic annotation

Genes annotated directly: involved in, IEA (6):
CKAP5 DCTN1 GIT1 LOC720054 MECP2 PAK1

GO term: positive regulation of microtubule nucleation
Any process that increases the rate, frequency or extent of microtubule nucleation. Microtubule nucleation is the 'de novo' formation of a microtubule, in which tubulin heterodimers form metastable oligomeric aggregates, some of which go on to support formation of a complete microtubule. Microtubule nucleation usually occurs from a specific site within a cell.
Identifier: GO:0090063
Parent terms: is a regulation of microtubule nucleation; is a positive regulation of microtubule polymerization
Regulates: positively regulates microtubule nucleation
